Organism: Xenopus tropicalis
Source: Gene Ontology annotations
Aspect: cellular component
Evidence codes: IBA biological aspect of ancestor

Genes annotated directly (1):
- itga10: part of, IBA

GO term: integrin alpha10-beta1 complex
An integrin complex that comprises one alpha10 subunit and one beta1 subunit.
Identifier: GO:0034680
Synonyms: alpha10-beta1 integrin complex
Parent terms: is a integrin complex
